Organism: Danio rerio
Source: FishEnrichr library Anatomy GeneRIF Predicted zscore
Set type: genes predicted for the term from their co-expression with genes already linked to it

Genes (48):
fbl isl2a wnt5b cemip2 cdh2 fgf3 lama1 boc sox11a col4a6 smarca4a dld znf503 gli2b olig4 hes3 greb1 otx2a yap1 rax sox2 hdac1 tfap2a smo sae1
nkx2.7 her1 ptch2 gpc4 frem1b vangl2 dbx1b hoxb1a sec31a cdx4 lamb1a six3b wnt8-2 dla her8a gli2a alcamb hoxd4a notch3 meox1 selenon neurog1 gli1

Gene list: neural plate
